transferase activity, transferring alkyl or aryl (other than methyl) groups
Nakaseomyces glabratus CBS 138, Gene Ontology annotations

Catalysis of the transfer of an alkyl or aryl (but not methyl) group from one compound (donor) to another (acceptor).

Identifier: GO:0016765
Synonyms: transferase activity, transferring alkyl or aryl groups, other than methyl groups
Parent terms: is a transferase activity
Child terms with annotated genes: 3-deoxy-7-phosphoheptulonate synthase activity (1); 3-phosphoshikimate 1-carboxyvinyltransferase activity (1); O-acetylhomoserine aminocarboxypropyltransferase activity (1); glutathione transferase activity (1); prenyltransferase activity (10); riboflavin synthase activity (1); thiamine-phosphate diphosphorylase activity (1); 2-(3-amino-3-carboxypropyl)histidine synthase activity (2)
Aspect: molecular function
Evidence codes: IEA electronic annotation

Genes annotated directly: enables, IEA (8):
- CAGL0K03355g
- CAGL0C03652g
- CAGL0M11484g
- ERG20 (bifunctional (2E,6E)-farnesyl diphosphate synthase/dimethylallyltranstransferase)
- CAGL0F03685g
- CAGL0J09042g
- CAGL0C04279g
- CAGL0I03894g

Further genes annotated to more specific terms (14):
- ARO3 (3-deoxy-7-phosphoheptulonate synthase ARO3)
- CAGL0C04257g
- CAGL0E05126g
- CAGL0G02761g
- CAGL0G09823g
- CAGL0J01067g
- CAGL0J04576g
- CAGL0L07106g
- ERG9 (bifunctional farnesyl-diphosphate farnesyltransferase/squalene synthase)
- MET15
- RAM2 (bifunctional protein farnesyltransferase/protein geranylgeranyltransferase)
- RIB4 (lumazine synthase RIB4)
- THI6 (bifunctional hydroxyethylthiazole kinase/thiamine-phosphate diphosphorylase)
- URE2 (glutathione peroxidase)
